Organism: Sus scrofa
Source: Gene Ontology annotations
Aspect: molecular function
Evidence codes: IEA electronic annotation

Genes annotated directly (2):
- IL13RA1: enables, IEA
- IL4R: enables, IEA

GO term: interleukin-13 receptor activity
Combining with interleukin-13 and transmitting the signal from one side of the membrane to the other to initiate a change in cell activity.
Identifier: GO:0016515
Synonyms: IL-13 receptor activity; IL-13R
Parent terms: is a cytokine receptor activity
